KMBC2
Homo sapiens, Harmonizome dataset CCLE Cell Line Gene Expression Profiles

cell line derived from urinary_tract (Cancer Cell Line Encyclopedia)

Set type: cell line
Association: gene-cell line associations by differential expression of gene across cell lines
Measurement: gene expression by microarray

High expression (365):
CEACAM7, KL, TSPYL3, SLC46A2, POFUT1, CYP1A2, UGT1A8, KCNH5, TRIM31, ARHGAP23, PGCKA1, GRHL3, SNTA1, SGPP1, MRPL46, CYP1A1, TNNT3, NWD2, UPK1A, CLCA4, MUC20, FAM120AOS, PDPK1, WASL, LY6D,
WDR89, TOGARAM1, USH1G, IL1RN, FAABTP, KRT13, SNX31, GKN1, PPM1L, SRGAP3, KLHDC7B, TRAF4, PTGES, KIF3B, ZNF592, KRT4, SYT8, VSIG2, CYP4F12, DOCK8-AS1, TNNI2, LUZP2, TADA2B, NEDD4, REN,
SPTSSB, UPK2, PLAGL2, PALB2, RHCG, ELF3, SPATA7, ZNF319, UPK3A, ARFIP1, KHNYN, FER1L4, TM9SF4, DTX4, NMB, CDKN2B, UPK1B, HM13, ID1, CYSRT1, SYNJ2BP, TM9SF1, AKTIP, FBLN1, PEX13,
RXRA, B4GALT4, CHMP4A, FOXE1, PSEN1, BTBD7, AP5S1, C6orf132, HS3ST6, BMP3, FAM220A, ARHGEF37, CTSH, TUBBP5, TECPR2, LCN2, KLF3, CHMP4B, SRI, STK24, GFM1, CLDN8, PSCA, FOXQ1, SIRT5,
JDP2, PPCDC, GLRA1, NOP14-AS1, NCOA6, POU2AF2, LOC100131691, JMJD7, THBD, GALNT1, STS, ZNRF1, NANS, SLC12A6, RING1, OVOL1, CGRRF1, SCGB1A1, NCCRP1, B3GALT5-AS1, FRMD3, FOXC1, HS6ST3, TTC9, HMGCL,
TMEM87A, COQ9, MAPK1IP1L, FGD3, BCL2L10, GTPBP2, B3GALT4, SH3GL2, RBM23, LOC100652770, GSKIP, SLCO3A1, COMP, TMPRSS4, ZNF133, MYEOV, UNC13D, PDE8A, ADGRF1, TPRN, GCOM1, HPGD, CYP4B1, ARK2N, WHR1,
S100P, TNFAIP2, ASB7, AJUBA, TSPAN6, GAREM1, PRR15, POU2F3, IRAK2, SCYL2, EDC3, ZBTB7C, LRRC57, PLA2R1, UGGT2, COX4I1, RAD23B, BBLN, SLC49A4, ALPP, SURF1, NARS1, AQP3, VPS9D1, IL36RN,
LGMN, ACSF2, FABP4, KLHL5, PPIC, PLEKHG3, PSAPL1, PLCE1, MICALL1, THAP10, C6orf47, CCNK, PTGS2, C15orf40, ADIRF, NOL7, HNRNPUL2, COL4A4, PCK2, VCPKMT, CMYA5, TC2N, ZNF750, CRYBG2, LAMP1,
AFG3L2, CCNYL1, ENTPD3, FGD5-AS1, PIGR, IL20RA, C15orf62, SERPINB2, VGLL1, ALPG, GTPBP8, GLTP, PPARG, SDHD, SPRR3, TLCD1, ASXL1, KLHDC2, WNT11, TMEM45B, POU2AF3, THUMPD3, SPTLC1, GOLGA5, SORCS2,
H19, SLC29A3, IGSF5, ATXN1L, MED6, EPYC, SCNN1B, CHP2, RHOV, RAB15, PXMP4, SPAG4, RIOK3, IFNA10, KCNK5, FLJ31356, PIGV, ZNF662, BPIFB1, DMAC2L, FAM174B, GDPD3, SSH3, FXYD3, OCIAD1,
FAHD1, ABO, DYRK2, GALNT12, GCC1, FBXO34, CSTB, B3GALT5, ZFYVE26, MMP28, CPZ, PTPN2, CDH26, TIMM8B, PTPN21, TRAFD1, SLC5A7, NRG4, CSF2RA, ZC3H14, TSTD2, PFN4, TRAPPC6B, LOC388942, NRARP,
CYP1B1, NOL4L, DHRS2, CAMK2N1, SLBP, IRF9, ARHGAP5, GALC, TSPAN2, ZNF770, WDR20, ERMP1, SPIN1, ANKRD9, GJB6, NPVF, LUC7L2, EFNB2, RAB27B, SENP8, TRIB3, PPP4R3A, IL36G, IST1, FOXD2,
ERP27, ARRDC4, BRPF3, MBOAT1, CLIC5, SAMD9, CLDN23, PNPLA2, IFNW1, EDARADD, PARP6, ZBTB26, ILDR1, C6orf62, DISP2, LOC93622, BICDL2, RNF39, IDH1, SOS2, SERPINB13, CLIC6, WFDC8, SPRR1A, AP5M1,
PDRG1, HES1, RPS6KA5, TRIP11, TMEM229B, TIPARP, PTPRA, AGA, CLDN4, C1orf116, RAB21, ZNF425, BEND7, ATMIN, IFNAR1, CYP2B7P, ZBTB8A, ATP8B1, ARL6IP1, ACVR2A, SDR39U1, PLCD3, PRSS22, VILL, CTSD,
TMEM184C, TTLL5, C9orf85, BPGM, TIGD2, MB, TACSTD2, TBC1D9, EPHX3, STEAP4, KRT20, SCCPDH, MUC4, RARG, MYH14

Low expression (481):
MRGPRX3, LPIN1, CYP46A1, UBE2D3, ZNF292, GALR1, FBXW7, B3GAT3, PPP3CB, SLC9A9, SLC22A2, KIAA1210, SLC25A15, KCNE3, PCGEM1, SLC26A6, CCDC163, ACTR1A, NSMAF, ZFYVE27, C3P1, SOX3, PLA2G2E, CD81, TDRP,
LOC100506860, LOC100507194, ACTR3, NRXN2, TNFSF14, BABAM2, POLR3A, PITRM1, RLBP1, PGK2, POU6F1, SEC14L4, ARHGEF38, TUBGCP2, FKBP1A, LINC00293, RNF17, TMEM59L, TMEM97, POLR1E, ADAMTS18, DTX1, TMEM120B, TMEM176A, TNFSF11,
MZT1, ABCB8, KIAA0087, CTNNA3, SHISA6, KCNJ1, PGLYRP1, HTR1B, INSRR, C5orf15, CDC27, CCT3, CTH, GGN, POLR2F, GABRD, KIF17, INPP5F, HOXB1, ADRA2B, NHP2, TECPR1, LRP8, HBBP1, SAA3P,
AQP2, XGY2, EGF, CPEB2, FHIP2A, DCD, NOL10, SHC2, AKR1E2, DIAPH3, UFM1, LOC646268, SMAP2, ZNF37BP, PSMD6, TMEM120A, ACOT7, PDZD7, EXOSC7, SSMEM1, CRYGN, NCAM2, CSN1S2AP, DHX37, ZGRF1,
LIFR-AS1, CBX8, CYGB, RPS20, TMEM31, LOC100130691, CTIF, GNG13, LOC100131347, GRAMD1A, LOC100506107, CDC123, ITIH5, CTRL, TRIP13, DQX1, AMH, CAPN10, ARMC2, ACTC1, EIF2B3, PRM3, PSMB1, PCDHGC4, ZDHHC22,
RAD50, SPAG11B, KCNF1, NEU2, CNTROB, CA5A, ZSWIM3, SCFD2, CALHM1, ZNHIT1, ITIH3, TBCB, AMPD2, AAA1, GARIN5B, AMHR2, LRCH1, ASMTL, TAS2R7, KCNN1, ACTG2, FSD1L, ACTL7B, AP1M1, CPO,
TTR, PSG11, MYCT1, ADORA2A-AS1, VWA5B2, CYP2C18, LOC100506725, PDK1, SERPINA7, AHI1, KCTD10, OR10C1, TSPAN32, MED4, KATNB1, G3BP1, CDRT15L2, PDCD11, PPFIA2, HAND2, KIF20B, ZP1, ZNF766, PFN1, UNC5C,
TIPRL, PRDM7, HEPH, COX8C, AP4B1, BTRC, CNBD2, STATH, NEK3, HIVEP3, AFF4, KLK4, CLEC3B, ACTRT2, NIBAN3, CUTC, NTNG2, LINC00545, KCNA1, CFP, MMP16, SMTN, GCAT, SLC34A2, STX2,
MRPL18, DIRAS1, MED15, KBTBD6, CCT4, SNX20, EPB42, GTSF1L, PHOSPHO1, LOC148696, GPALPP1, KCNQ1DN, OR8B2, CKAP2, DNAJA1, FBXO10, EPHA8, DLEU1, CA9, SLC12A3, VN1R5, BUB3, UTP11, KDM6A, RPF2,
MIR497HG, LCN1, PCDHA10, PNLDC1, NUP88, MTRF1, MYL3, NKAIN3, SNRPD2, OR51E2, GALNT15, GPR35, EIF3E, TRAV26-2, CTLA4, PDE4A, IDH3G, RAB3A, ESD, TMEM252, CCT7, HSPA8, C14orf39, TUBA1B, ZBTB7C-AS2,
DSG1, RUVBL2, NUFIP1, POLR2B, POP1, LOC730236, ATOX1, ADCY8, ACAT1, AGPAT4, VPS36, LOC143188, TLN1, LYG2, OR8D2, CDH5, UNC80, CYTIP, UBE2O, POLN, TOP1MT, EXOSC9, ROS1, AKAP11, RNF133,
C19orf12, HARS1, THBS2, DANCR, SFRP4, PAX1, MRPL23, GNAZ, TMEM255B, SLC25A14, WDR3, SLC39A14, MIF, NICN1, SLC5A10, TPM4, LSM7, TRIM3, SVEP1, GTF3A, ZFP2, CD38, SF3B5, LECT2, LINC03122,
RTCA, KPNA3, KRT82, PSMD1, TMEM88, GRIN2C, NMUR1, DAAM2, ACLY, MEF2D, LINC00311, GABBR1, AIF1, TMEM169, TDRD3, JPH4, STAB2, PER1, PXK, SCARA5, TERF1, CLDN2, ILF2, TOMM5, SLC25A20,
TBPL1, CENPC, PATE2, DHH, ADAMTS3, APOL5, MIEN1, CSF3, SUGT1, NOC3L, PILRA, CNTN2, DUSP7, DSPP, LDLRAD4, KCNK13, JMJD6, NFATC2, INPP5B, KCNA7, IGLV3-10, BEND4, LINC00309, FNIP1, QRFPR,
SPPL2C, WRAP53, RP1, DPP10, SAXO1, SIGLEC9, B3GAT1, OAT, PROP1, WDR12, FOLR3, DSCAM, KIF3A, NHERF4, CACNA1E, MLN, TRIM50, SPRYD7, CFAP126, PRR35, LOC100507353, CDH22, SPRY3, FNDC3A, SFPQ,
CFAP107, ANKRD26P3, TRPM2, DELEC1, BRD9, FKBP8, ZNF135, AGRP, ATOSB, GGTA1P, RAD54L2, CHD1L, SAMSN1, WDR62, AK2, ICOS, VIRMA, TAS2R9, HSPA4, LOC100507443, OST4, SOX21, BCCIP, NME5, ANKRD39,
OR2H1, PES1, NAA16, HMX2, APPL1, HLA-DQB2, TIMD4, ACTA1, GDI2, CDADC1, FCRL2, DYNC1LI1, FLJ20712, DNAH6, UROS, DCTN3, SIGLEC5, MED23, UBE2NL, LTV1, CDH16, PIP4K2A, PAICS, SELENOK, MLANA,
SCP2D1, SUPT5H, RAD54B, HS3ST5, IL18RAP, CLEC4GP1, TBC1D5, GORASP2, DENND5B, PPIP5K2, KCNE1, PIK3R6, TAF5, TMEM160, LINC00314, ERCC2, NR1I2, KCNK9, GRAP, SOD1, WDR97, GPR15LG, MAGEA4, CUTA, WDCP,
GFRA1, FCER1G, AFP, GLI2, FBXL8, MST1, EPX, SLC30A10, DRD5, SLC22A31, NEUROD4, DDN, RAMP3, PTDSS1, LRRK2, ITGAL, RRM2B, ASB14, DCAF17, WBP4, GABARAP, MARCHF10, TMEM131, YIPF1, TRANK1,
GPR84, C3orf49, MUC12, DNAJC6, CAMKV, RBPJL
